microRNA set: secretory granule lumen (GO:0034774)
Species: Mus musculus
Database: miEAA, GO Annotations indirect mature

microRNAs (6):
mmu-miR-27a-3p, mmu-miR-297a-5p, mmu-miR-3103-3p, mmu-miR-425-5p, mmu-miR-9-5p, mmu-miR-96-3p
